Factor: HMBOX1 (homeobox containing 1) (part 2 of 2)
Species: Homo sapiens
Database: GTRD 20.06
Method: at least one ChIP-seq meta-cluster of the factor in the promoter, -1000 to +100 bp from the transcription start site

Bound genes, continued:
COASY, CPED1, TRGV7, SNORA21, TM6SF1, UTP25, LOC101928894, INO80C, ATG10, MRM2, ITGB5, RND2, CCT8, MASP1, DHX30, PIK3R1, SDAD1, CDC37L1, DMBX1, SNX5, AC020931.1, FUCA1, EEF1A1P25, ST7L, KBTBD6,
ATP5MC3, TRAM2-AS1, FYRD1, FHL1P1, SERBP1, NDUFV2, MAP2K5-DT, FCSK, PEX11B, FCER1A, LIFR, C3orf86P, ENSG00000260430, MITF, SNORA15, DGLUCY, TMPRSS4, NOS3, Z93241.1, RETSAT, SMARCA2, TMEM67, MIR4470, DLST, RBM26-AS1,
AC137590.2, FOXN3, AP001469.3, SRD5A3-AS1, HEPH, UBAP2L, TFDP2, SMC6, RPL12, SPATS2L, ENSG00000231513, AL050403.2, RNA5SP324, CDIP1, CLEC7A, TCN2, ENSG00000139323, ENSG00000236307, RBM4B, USP43, C21orf58, RN7SKP297, NBR1, CNOT2, CLIP1,
DPP9, NUCB2, LAMTOR5-AS1, PCED1B, MTRF1L, ENSG00000226604, KIAA0319, RASSF6, ENSG00000263370, NCAPG, FCRLB, GFOD1, PICALM, VLDLR-AS1, LOC124904478, KIFAP3, RCBTB2, ENSG00000236643, AC027682.4, SELENOH, FBXL8, FYN, RPS9, LOC124900553, CKAP2,
ENSG00000182621, AC127024.3, NPIPB8, RNF215, DHX37, ANKRD54, PDE11A, BROX, KLHDC2, KRT8, ABHD12, SUCLG2-DT, MAK16, UBE2E3, NSD3, GDI2, GDPD3, KLHL7, PPP1R12A, TACO1, TAF12, SLC4A7, CCT4, MIR4736, ARHGAP11A,
GSPT1, ENSG00000238199, CXCL2, LIN37, ZMIZ1-AS1, ENSG00000196605, NEK4, ICAM2, PCCB, ENSG00000248996, IPO11, STT3A-AS1, MRPS30, ITSN1, IFIT3, LOC100130357, MCMBP, AHSA1, TK2, CD53, AC127496.5, PRDX1, NR1H3, PIGW, SEC61G-DT,
ANKRD28, STAG1, PSMC2, OR8Q1P, NDE1, LOC122455340, WIPF1, SPAG6, BMF, APOL4, SLC35A5, INTS13, EVI5, AGO2, TEC, ZNF654, SCG3, MIPEP, RPS8, HLA-E, ACAD9, UCA1, SEC14L2, AC008734.2, SH3RF2,
ENSG00000237786, LINC02652, HM13-IT1, ERAP2, NPL, LINC01029, NUP37, PNPO, DUSP22, SPRTN, C1orf116, TBC1D5, MKS1, RPN2, ZYX, DCTN1, TTYH1, CDC20, THAP5, RNF182, PRR4, MRPS14, ZCCHC7, GCKR, XPOT,
C6orf120, DAP3, SEPTIN10, AC092431.1, ZBED3-AS1, ZNF391, ANKS4B, RPS20P29, PITHD1, ERICH6, ENSG00000258038, MRLN, EFCAB14, SGMS1, COQ2, NFX1, NAPA, JARID2, PPP4R3B-DT, SPTBN2, ENSG00000273299, SYAP1, MARCHF5, GLG1, HSPA4,
C17orf75, CISH, AP001372.1, XPA, ENSG00000225511, AKAP1, RPL23AP65, AC106028.2, AC004233.2, LOC124900193, ITPR1, TIMM8A, AC087521.4, MARCHF7, MMADHC, AC022784.6, AL390066.1, LSM11, NFATC2IP, AFAP1, FABP5P5, ARF4, LIAS, NFE2L2, PHC3,
LINC02772, DENR, METTL13, PTPN12, AC231533.1, CAPRIN1, TRAJ14, PHTF2, RNF167, AC112907.1, MST1R, TLL2, UTS2B, PPP4R3B, PRUNE2, ENSG00000236677, TRAJ21, POC1B-GALNT4, SLC35B1, ZBTB35, MCFD2, HNRNPH3, LINC02281, DNAJC8, H2AC12,
AC051619.8, GNL1, HK1, FBXO34, YY1AP1, CLIP4, TXLNA, ENSG00000272476, MISFA, CAV2-DT, NUDT6, MAP3K2, ENSG00000180172, WNK3, AC091564.6, SNCA-AS1, MYL12B, ZMYM3, COX6CP7, CTSV, KATNB1, RMND1, ENSG00000239899, CARD8-AS1, CNP,
TFE3, LOC105370777, EFCAB12, ENSG00000280265, ANAPC10, NRBF2, ENSG00000259943, ENSG00000258881, SLC60A2-DT, DMXL2, NLRX1, AL139142.1, FAM76A, SAMSN1-AS1, ARF3, ASPH, ENSG00000271430, ENSG00000268858, LOC100129774, PIK3CA, ENTPD1-AS1, LINC02739, NMNAT1, DCAF13, ZFAND6,
AL603832.1, DGKZ, AC112484.1, LOC124906712, GRPEL2, ENSG00000148362, NDUFC2, ELOVL6, LRRC17, ZNF558, CNTRL, MYBPHL, CKLF, NIT1, ATF5, ZDHHC13, LAPTM4A, HINT3, MDH1B, PTBP3, CEP170, ANXA3, AC034102.4, FDXR, AC074286.1,
C2orf92, AL138767.1, NCBP2L, GRHL2, ARL4A, SOCS2-AS1, AC110769.2, FGFR1OP2, AP002478.2, SMAD3, ENSG00000225642, AC010761.5, H2BC12, CDADC1, TAOK1, MIR550A2, COX15, KICS2, KLRK1-AS1, ZNF474, PGBD2, KNOP1, PIK3CG, PPA1, RAD23B,
PFKM, MAST4, AC093424.1, AC138123.1, EIF1AX, DOCK8, DENND1B, EIF4A2, AC093523.1, IFI35, SLC25A53, TMEM41B, MAP4K3-DT, MICOS10-DT, ENSG00000247844, FAM124B, SYT7, ZC2HC1B, RNF207, TPM1, CDK5RAP2, PRCP, ENSG00000260657, ZNF510, ABHD5,
SMARCA5, SPACA3, AAAS, LINC01585, MIR4422, PRDM1, MED28, LINC01275, R3HDM1, THAP9, RPS28, MARK4, USP3, MILR1, ENSG00000213025, ENSG00000159216, CLDN12, SPRED3, CSTF1, ORC2, MRPS31, AL161937.1, ATP5MJ, SHQ1, CDH23,
ENSG00000231170, CPPED1, AGAP3, RNU1-49P, MIR2113HG, CTNNA2, XPNPEP1, LRRC27, PBX1, ZBTB38, ZNF791, IER5, STRIP1, XPO7, CDCA7, AP000769.2, CHST10, NDUFB5, TNS2, KBTBD2, STMP1, AP003419.3, KDM4A, TRIM5, ZACN,
FRYL, CDC20-DT, RPGRIP1, DPYSL5, ENSG00000252408, ENSG00000233396, TSC22D3, LCA5L, TMBIM1, MBTPS2, ENSG00000254275, TPH2, ENSG00000230832, ENSG00000239719, RNU4ATAC, ENSG00000214900, PLAU, AJ003147.2, SNHG16, NFE2, LRBA, AL139120.1, DNASE1, USO1, LINC03235,
HECTD1, PRP4K, ALDH5A1, OFD1, BTN2A2, ENSG00000228918, LOC105372480, ENSG00000283485, PIGN, MDM2, RPL36, AL031123.2, NECAB3, TXNRD1, SACK1A, TTC7B, AL158832.1, AC010333.3, ZAR1L, CREB3, TIMM10, MDH2, AP005432.2, SPDL1, LOC100422418,
AP001363.2, ENSG00000271741, SMC4, SLC25A37, ENSG00000004866, ZMPSTE24, ENSG00000202360, SNHG3, ENSG00000279641, LNPEP, AFG2A, MIR5087, SPIRE1, TCAIM, ENSG00000279040, PANK3, LAMP1, ETFA, SUV39H1, NIPAL1, PRR11, AKAP7, ATP6V1E1, EIF2AK2, CHPT1,
MRPS30-DT, ZNF345, MS4A3, ENSG00000281566, RBKS, RN7SL672P, HIRA, RNU1-155P, ENSG00000275011, UBXN10, CRPPA-AS1, SLC18B1, RPS24, HNRNPK, MPLKIP, AC107294.1, ATP6V1D, BCL2, TPP1, AL158847.1, GNA12, CFL1, RPS25, BIN1, STIM1,
RHOC, ENSG00000267314, LOC105369911, TSPAN18, LRFN2, LOC105374524, AL583722.2, LINC01775, SMIM12, RPS19, ALKBH3-AS1, MED22, MARCHF6, SLC29A2, RPS20P28, DMD, ENSG00000236712, BKGD, B3GNT5, HERPUD2, SRRT, C19orf81, CCDC12, AL365295.1, IFT54,
CXorf65, MED1, NREP, PRKD1, ENSG00000240050, BX284668.6, POLG, RNU4-59P, ASAH1, PLOD2, TTC3, ENSG00000258086, DTL, ENSG00000229016, TMEM260, PSEN1, AL109811.4, CAMKMT, MICALL1, WDR55, HNRNPLL, ENTPD4, GLUD1P2, RAB33B-AS1, SPATS2,
B3GALT1-AS1, TRIB2, RGS3, SCUBE1-AS1, CD8A, TTC39A, PTPN4, ENSG00000259918, UNKL, AL035420.3, POLE, NAXE, AL133243.3, SCAT2, RNU11, ZNF611, AIDA, RNU6-1, MTIF2, LINC00184, IKBKG, ADAT1, RAB11A, MYCBP2, PDE4A,
AP004609.1, FLT3LG, AC073657.1, GMNN, RN7SKP192, SLC24A1, AC009097.4, ESD, BBS4, MOB1B, RPF2, SCG5, ASB16-AS1, MTMR11, BAX, ENSG00000259238, SENP1, AC019254.1, ENSG00000231294, SRCAP, POLD3, SRSF10, MRPS7, ENSG00000227543, AC100801.1,
C3AR1, IFTAP, SKA2, DDHD2, APOL1, LOC112268136, ELAPOR1, OR1AB1P, NKG7, MIR449C, ABCA15P, AL136172.1, ENSG00000223782, IFRD1, DEFB124, FRMD4A, PROS1, SCMH1, RRS1, CC2D2B, ZNF213-AS1, TSPYL1, RSL24D1, ATP6V1G2-DDX39B, PDPR,
ENSG00000266913, MBTPS1, FASTKD2, DUSP10, TPR, KLRK1, TSPAN1, RABGAP1, LOC101929698, TAF1A-AS1, AP000688.3, RFESD, POPDC2, ADRA1D, BRD2, FSD1, KYAT1, COQ10B, GDF5, NGLY1, SNORD96B, PLSCR1, IL18RAP, IL1A, PPP1R35,
LINC02985, DNM2, ACADSB, STT3A, PLEKHA4, ENSG00000271991, C5orf24, MAGOHB, CYCS, LAMB3, MON1A, EHD1, RPL18, FN1, SNRPG, SNORD6, AC008429.3, LRRIQ4, AGL, CKAP2-DT, KCTD9, SRSF11, ZNF582-DT, RBMXL1, FSIP1,
CFAP20, ENSG00000230647, AMPD2, ENSG00000231770, TRPV2, ENSG00000225226, WDR41, RNA5SP527, ENSG00000255236, MYADM, CLEC16A, ENSG00000224358, BABAM2, INTS14, C1orf226, POLR1HASP, LSM5, RNU6-1039P, TJP3, FOXRED2, ENSG00000254929, QRICH1, MOB1A, ADAMTS3, GOLM2,
HDLBP, RIBC1, RBFOX2, CIPC, TMEM63B, SPG11, ZNF202, WDR5B-DT, ENSG00000262099, SHFL, PLA2G12A, AC055811.3, TBPL1, PIPOX, MICOS10, SOWAHC, YARS2, SORBS2, TATDN1, VKORC1, PKM, RN7SL443P, CDKL4, KAZALD1, DUSP19,
RAN, METTL21A, SNORA74B, COQ9, YOD1, SUPV3L1, KRTAP2-4, TENT5A, ATP2B4, ENSG00000249590, EIF4E, ZNF207, LATS1, RNU6ATAC32P, SIN3A, SOCS6, CGGBP1, RMDN3, LOC124904522, WDR73, ENSG00000275942, RNU6-620P, LOC124900179, SEC14L1, GGA1,
CIAPIN1, BUD31, AFG2B, AL138831.1, ERCC6L2, TRMT10B, ABTB2, SEC31A, UPF3A, SLC25A4, TRIM63, TMEM62, MYBL1, ENSG00000280367, TXNDC2, MRPS18C, ZFYVE21, TPD52L1, MRPL16, LIMK2, LOC105379311, RAB13, ENSG00000186854, ENSG00000245750, LCORL,
SETD4, ENSG00000236797, AL020996.1, KBTBD8, BFSP2-AS1, ENSG00000263809, ASXL1, HBD, ENSG00000280247, MAP3K4, ENSG00000227541, PRH1-PRR4, GLB1L, ENSG00000253582, HADH, GABARAP, TPGS1, GP6, HNRNPM, MICAL2, AP001267.4, ENSG00000263917, ENSG00000283342, RICTOR, COPS5,
MUC1, GDF15, XYLT1, PURB, CD164, LOC101930041, AC243773.2, KDM1B, MATN2, ENSG00000260475, RPS15AP6, CHUK, RNU5A-1, GOLGA8B, AC087190.2, RFC5, GRAP2, ENSG00000237193, PSMC6, ROR1-AS1, IL2RG, FAM120AOS, NDUFB4, CNPY2, AC011815.1,
GCSH, TMED5, FCRLA, ENSG00000253320, AC135048.2, ENSG00000248817, WASH6P, CTH, NFKBIL1, ENSG00000205794, ABCA10, UBR4, CYP2R1, GPR19, ENSG00000255679, PORCN, CCDC15, RPS15, SUGP1, AC005618.1, CSNK1D, NDUFB6, MAP4, BRCA2, G3BP2,
NOSTRIN, TPK1, TCF7, LSM14A, F8, NR5A2, AQP10, USP20, BAZ1A-AS1, LOC107986837, LINC00240, UBA6-DT, AC022098.4, AMZ2P1, WDR6, RFX1, GPC1, MIR1293, RAB18, CYTH1, TRAJ13, OAT, RUFY2, UGP2, BAALC,
AC105227.1, HEYL, MAP3K2-DT, GRK4, ENSG00000259269, MIR1205, SCYL3, TADA3, ZFC3H1, SNORA57, ATP5F1C, PPIP5K2, SNCA, ENPP3, ENSG00000256906, LIN7C, FSBP, PTRH2, SNORD45C, ZNF271P, TSPYL6, MYL4, MGME1, CFDP1, ARIH2,
RNVU1-4, DCAF6, SYCP2, CPXM1, H3C9P, MAP3K7, NKRF, ITGA2B, NEK7, MPV17L2, ANKUB1, FTLP16, GNPNAT1, ENSG00000124224, AFF4-DT, VAMP8, DNAJB4, AC005828.3, UBE2L6, ATP6V1G2, IL18R1, AC134349.1, AL133343.1, ZBED11, FCER2,
DAAM1, ZDHHC1P1, DOCK9, FLJ13224, STK17B, KANSL1L, CEP120, POP7, AGPS-DT, ANO6, PPP6R1, ENSG00000234350, ENSG00000167774, ELOA-AS1, HSPB1, DSTYK, ADRM1, RPL7P25, DDIAS, EP400P1, SPC25, MCL1, RNF43, FAM135A, GHET1,
RN7SL346P, B4GAT1-DT, ENSG00000266904, TFPI, ENSG00000236269, LOC105369147, IDH3G, AL596094.1, SOD2, ENSG00000270761, E2F2, VAT1, HMOX2, PSMD9, SLC25A29, DRC4, CEP350, CYB5B, AC010894.3, RNA5SP20, NOL11, MIR1183, FBRS, RPAP1, CNEP1R1,
HNRNPA1, RBM39, IGF2BP3, ENAH, LOC105379327, RPS6, MORC3, SMC5, CFAP276, BZW2, VEZT, GSTO1, RN7SL75P, FUBP1, ZNF76, SNORD13P3, ENSG00000256826, UBE2Q1, MYH9, INTS9, MTHFR, EPSTI1, AKAP3, DSCC1, TRIM38,
ACAD10, AP000474.1, ANAPC4, KIAA1217, MPP1, SLC11A2, NAPG, COQ5, PATL1, SNORA78, SPG21, KNL1, PTGES3, MAML2, ENSG00000237550, ZNF317, AGK-DT, LRP3, SNAP23, RNA5SP85, H4C8, MYEF2, AC120498.9, ALMS1, GCN1,
RNU6-800P, ASB8, ITPRID2, ATF7-NPFF, AP001107.5, ENSG00000230710, CDK15, HROB, SH3BGR, USP6NL, FURIN, ZNF366, MRPS18B, SNORA1, HDAC6, VWA7, ENSG00000251537, DYRK4, SPEN, CDK13, ENSG00000275515, MTCO3P21, CFAP97, AC104534.1, NR0B2,
C9, CENPU, RNU4-18P, ATXN7L2, TMPRSS15, RHAG, LINC02391, ADIPOR1, TIMM9, RINT1, ENSG00000278050, UHRF2, DCPH1, RPL7A, AL118558.3, DHTKD1, TPM3, SOCS3, ENSG00000262001, ADNP, ZNF775, CFAP126, ASB7, ARHGAP26, KYAT3,
ALG8, ENSG00000266304, PIK3AP1, SLC25A23, NUP133, INTS6-AS1, RAPGEF2, RAD54B, TGFBR3, EOLA1, SPTA1, SNTB2, CSKMT, ENSG00000254067, SAG, RN7SL446P, RNA5SP33, ENSG00000261423, TXNRD2, CHD9, IFT74, ENSG00000229207, ENSG00000272721, LINS1, MBD2,
LOC100418723, GBA1, DAB2, MPND, AL136115.1, SEC63, EXOC8, ENSG00000255533, BTBD10, CTDSP1, ENSG00000253477, RN7SL382P, PACSIN2, AC083880.1, DDTP1, COIL, NFE4, ENSG00000235214, ATM, XIST, LOC646548, TRIM41, HPS5, CARD9, SAMD4A,
ATP5PB, NEMF, ENSG00000230530, EEF1E1, XIAPP3, STXBP4, LOC101927413, TMEM79, SIRT7, KRT36, WWC2-AS1, PROSER2, ZBTB17, CACYBP, ENSG00000232909, FHL2, TRMT1, DRC12, LYRM7, CENPB, ENSG00000233797, XXYLT1, POLR1H, PTPRF, PPRC1,
PPP6R3, GBF1, EDC4, NLRP6, TENM4, FBXO38, TBL1XR1, SLC35B4, STRADA, DPP8, CCDC159, PDP2, AMPD3, TBL1X, TMEM14B, ARHGAP21, AC087623.2, LOC100129344, GPR146, PTRHD1, CDC5L, HAAO, DPH5-DT, CASP8, MIR4466,
SNORD3J, TTC14-DT, CEP250, ENSG00000233703, TMEM69, CRISP1, SLC22A11, MAGOH-DT, RHBDD3, TOPBP1, AC078850.2, KRTAP9-6, PPP2R5B, PPFIBP2, ENSG00000132204, RPL26, CNNM3, RNF41, RNF10, ZNF420, SLC22A5, ELMOD3, ATP6V0CP3, LINC03102, ENSG00000253633,
TLCD5, RARB, SNHG25, CDH1, LUCAT1, AL138966.2, DHX8, PRR13, BNIP2, TBCD, DNAJB2, TCFL5, Y_RNA, RN7SKP168, RIC8B, LUC7L2, ENSG00000264617, GPATCH3, ITGB8, LOC124900291, RPL7P19, EIF3E, TRBV29OR9-2, ENSG00000267174, ENSG00000227813,
CCNH, AC100830.2, MAN1C1, AC026401.2, ZNF414, MALAT1, PNISR, ENSG00000273004, AL160004.1, ZNF688, ZNF475, LOC124902923, CLCF1, EIF5, SEPTIN7-DT, AHCYL1, MIR4637, CCNJL, CA8, FER, SNORD58B, ACTR3C, C9orf72, PARN, BHLHE40-AS1,
CLP1, CEPT1, LOC112267969, VPS8, UBE2G1, CHD8, RNASE4, COPS4, ENSG00000256464, LOC101929566, RCBTB1, CDKAL1, ENSG00000273257, CREM, ENSG00000232624, C4orf36, PYROXD1, CATSPERB, DZIP3, ZNF566, STAT5A, ENSG00000230658, SDHC, ECM1, METTL16,
SLC12A2-DT, C10orf95, RBM15, IL10, PRRC1, CDC42BPA, C1QL4, ANKFY1, VRK2, SPRED2, SPAG5, PCLAF, ENSG00000225760, NDFIP2, ENSG00000187534, PDS5A, DHX33, AC073389.1, GCK, YPEL2, ILRUN, TCP11L2, MIR194-1, USPL1, BCLAF1,
ENSG00000254884, RPL17-C18orf32, POLR3E, CHM, NAA25, YY1, AC015795.1, TBC1D1, FKBP8, NFIA-AS1, RNU7-124P, ENSG00000267140, ASH2L, ABCE1, ENSG00000253390, IL18BP, CLN8, EIF2AK3-DT, CRLF3, KANSL3, OR51B5, EDRF1-DT, AL731684.1, SMG6, SNORD42B,
AC015802.4, NACA, GABPB2, GMPR2, ENSG00000259315, PMS2P3, PDZPH1P, SEPTIN9, ENSG00000216519, HMGB3, MIR579, NDUFA7, ZNF460, PGR, JOSD2, CDK12, RNU5B-4P, MIR148B, AL354892.1, PPCDC, HELZ, NUMA1, ENSG00000258653, INPP5K, NCOA4,
ATAD2B, LINC01258, DBR1, IDE, PNPLA8, ENSG00000260156, HUS1, RNA5SP429, TTI2, PCNA, THAP9-AS1, ENSG00000273272, EYA2, RFK, DNAJC27-AS1, SULT2B1, TAS1R1, ZNF653, PEAK1, MAN2A2, SEPTIN7, PRH1, AP002433.1, DDX60L, HOMER2,
GLCE, TBL2, RNU6-1309P, SPDYC, MIF, RRAGA, CMAHP, CLPTM1L, SEMA3F, NUP50, CDS2, SP1, PPA2, SULT6B1, LMBRD1, WDR62, CPSF1, ZNF850-DT, BHLHE40, LOC124906209, LINC00310, ZYG11A, AC114803.1, SUGCT, DUSP21,
DKKL1, ENSG00000259380, AP2S1, AC013451.2, LOC100631243, PCDHGB3, TCTN3, ENSG00000257065, LINC02525, AC090559.2, DHFR2, ENSG00000183308, DROSHA, ENSG00000196096, ENSG00000231471, KCNG3, ACTR1A, PDCD4, AC100791.1, ENSG00000272662, DCTPP1, FBXL13, CUL3, CREB3L2-AS1, LIMS1,
SPAG16, DGUOK, PIGL, ELOCP18, NR6A1, NDUFA11, FDPS, CARD8, NME1, DYRK1A, PGRMC2, KATNBL1, BZW1, GATA6-AS1, POLR2E, TKFC, LINC01844, TRIM6-TRIM34, LIN54, AC093591.2, RFC4, POLG2, SDK2, H2BC13, PIGBOS1,
AL023284.4, SGPL1, SMYD2, DCUN1D5, AC004233.1, ENSG00000234193, SNTG1, ENSG00000246560, AC112907.3, GPR35, SLC25A28, EXOSC3, ENSG00000227706, SMC1A, DSCR4, LINC00881, NUP155, MAD1L1, CDC37L1-DT, GYPE, SMU1, MINPP1, MAP2K5, EDARADD, HMGB2,
AHCYL2, CFB, KLHL21, ZNF235, EXOSC9, SIRPG-AS1, COPB2-DT, AC108463.2, AC008957.3, SORBS3, PROX2, ACSL4, CDC7, XRCC3, MRTFB, NDUFAB1, ENSG00000230021, SIAH1, GSE1, NSFL1C
